# abnormal Schwann cell morphology

Organism: Rattus norvegicus
Source: Rat Genome Database, Mammalian Phenotype annotations

any structural anomaly of the cells which form the insulating myelin sheaths of peripheral axons

Genes whose perturbation gives this phenotype (1):
- Bckdk (branched chain ketoacid dehydrogenase kinase): PMID:27472223

Identifier: MP:0001106
Parent terms: is a abnormal PNS glial cell morphology
